Organism: Mus musculus (genes given as human orthologs)
Source: Harmonizome dataset MPO Gene-Phenotype Associations
Set type: phenotype
Association: gene-phenotype associations from phenotyping studies of knockout mice
Measurement: association by various assays depending on phenotype

Genes (16):
ATP7A, CDKN1A, CORIN, CUX1, EDA, EDAR, EDARADD, ETS2, FGF5, PKP3, RUNX3, SOX18, SOX2, TGFA, TGM3, TMEM79

Gene set: abnormal zigzag hair morphology
any structural anomaly or amount of the truncal hairs that have two or more sharp bends with diameter constrictions at the bends, and contain one air cell in the medulla (Mammalian Phenotype Ontology, MP_0000402)
Link: http://www.informatics.jax.org/searches/Phat.cgi?id=MP:0000402
